# body fat percentage (physical finding)

Organism: Homo sapiens
Source: DisGeNET, all sources
Class: Finding

Score 0.1 to 0.3 (56):
ADCY9, RERE, BDNF, CSE1L, BPTF, GFPT1, GIPR, HLA-B, IRS1, PEPD, PPARG, NECTIN2, SULT1A1, TUFM, PRRC2A, BRD3, MLLT10, H2BC6, PLA2G6, STK24, KCNB2, FEZ2, WSCD2, IP6K1, PATJ,
IGF2BP1, MTMR11, COBLL1, DMXL2, CRTC1, MKRN1, MAFF, AK5, PLCE1, DYM, WDR41, ADAMTSL3, UNC79, SHTN1, SLC39A8, IQCH, FTO, CCDC92, IQCN, GPR61, LINGO2, DNAH10, CCDC171, METAP1D, BDNF-AS,
MIR9-2HG, SSR4P1, PLCE1-AS1, IQCH-AS1, RERE-AS1, LINC02006

UMLS: C0518026
